Organism: Rattus norvegicus
Source: miEAA, miRBase Seed family mature

microRNAs (1):
rno-miR-582-3p

microRNA set: ACCUGUU
